Organism: Homo sapiens
Source: Enrichr library GeDiPNet 2023
Set type: genes associated with a disease
Resource: http://gedipnet.bicnirrh.res.in/

Genes (13):
- ABO (ABO, alpha 1-3-N-acetylgalactosaminyltransferase and alpha 1-3-galactosyltransferase)
- ARID1B (AT-rich interaction domain 1B)
- EYS (EGF-like photoreceptor maintenance factor)
- JRK (Jrk helix-turn-helix protein)
- LNCOC1 (lncRNA associated with ovarian cancer 1)
- LY6D (lymphocyte antigen 6 family member D)
- LY6K (lymphocyte antigen 6 family member K)
- NOS2 (nitric oxide synthase 2)
- PLA2G4A (phospholipase A2 group IVA)
- PLG (plasminogen)
- PSCA (prostate stem cell antigen)
- PTGS2 (prostaglandin-endoperoxide synthase 2)
- TGFB1 (transforming growth factor beta 1)

Gene list: Duodenal Ulcer
